GO term: histone H3K4 acetyltransferase activity
Species: Mus musculus
Database: Gene Ontology annotations
Description: Catalysis of the reaction: acetyl-CoA + histone H3 L-lysine (position 4) = CoA + histone H3 N6-acetyl-L-lysine (position 4).
Identifier: GO:0044016
Synonyms: histone acetylase activity (H3-K4 specific); histone acetyltransferase activity (H3-K4 specific); histone H3-K4 acetyltransferase activity; histone lysine N-acetyltransferase activity (H3-K4 specific)
Parent terms: is a histone H3 acetyltransferase activity
Aspect: molecular function
Evidence codes: IEA electronic annotation

Genes annotated directly (1):
- Kat7 (K(lysine) acetyltransferase 7): enables, IEA
